Gene list: MEK1
Species: Homo sapiens
Database: Harmonizome dataset Kinase Library Serine Threonine Kinome Atlas
Description: mitogen-activated protein kinase kinase 1. The protein encoded by this gene is a member of the dual specificity protein kinase family, which acts as a mitogen-activated protein (MAP) kinase kinase. MAP kinases, also known as extracellular signal-regulated kinases (ERKs), act as an integration point for multiple biochemical signals. This protein kinase lies upstream of MAP kinases and stimulates the enzymatic activity of MAP kinases upon wide variety of extra- and intracellular signals. As an essential component of MAP kinase signal transduction pathway, this kinase is involved in many cellular processes such as proliferation, differentiation, transcription regulation and development. [provided by RefSeq, Jul 2008] (NCBI Entrez Gene Database, 5604)
Set type: kinase
Association: substrate-kinase associations from high-thorughput phosphoproteomics data
Measurement: protein phosphorylation by PSPA

Genes (100):
DCLRE1C, MYOM1, SLC20A2, ACIN1, CHGB, TTN, GBF1, CASP9, HUWE1, TENT5D, CCDC88A, ALYREF, UFC1, RBMX, ARHGEF26, THSD1, SPEN, GAPDH, PLPP1, SENP3, SDCBP, PSIP1, SCAF1, RBM7, GCLM,
SELPLG, WIPF2, RAI14, STYX, HNF1B, IQGAP3, NADK, NCKIPSD, HTATSF1, SUCLG1, ALDOA, DLC1, ATP2B4, PLEKHA6, AIP, ZNF780B, KLF10, ZNF174, PPP2R5D, PPP2R5C, UNG, PRKN, MEOX2, GPATCH8, SPATS2,
RAD9A, PGK1, CD99L2, DVL3, TBC1D10C, MAT2B, TUBB, SYNM, MALT1, RBMXL1, APP, PGK2, CBX3, STAMBP, MB, ANKS1A, PPP1R13L, XRCC5, MARK1, MARK2, MARK3, SLC4A1, PHF3, TNFRSF10A, CDR2L,
HVCN1, MMP14, PARD3B, PPP6R2, TCF12, ZNF395, RBM15B, STAG2, SETD2, FAM161A, SGCA, ANXA2, CDC25B, GRAP2, CCM2, ALDH18A1, RAI1, CCDC6, CCDC9, KRT19, BMP2K, BLVRA, CEP170, MYG1, SSH2
